Organism: Drosophila melanogaster
Source: FlyEnrichr library GO Cellular Component 2018
Set type: genes annotated to a Gene Ontology cellular component

Genes (26):
SoxN Sox14 tgo l(1)sc EcR NFAT ftz-f1 ac Pbp45 abd-A Hr96 Max Sox21a sc Eip75B hth Hr39 exd Pbp95 Sox15 Sox21b Taf9 D sima ase
Pbp49

Set: nuclear transcription factor complex (GO:0044798)
